Disease: Sick Sinus Syndrome
Species: Homo sapiens
Database: DisGeNET, curated associations
UMLS: C0037052
Class: Disease or Syndrome

Associated genes (6):
- MYH6 (myosin heavy chain 6): score 0.63; CTD, ORPHANET; 1 papers
- SCN5A (sodium voltage-gated channel alpha subunit 5): score 0.48; ORPHANET; 0 papers
- HCN4 (hyperpolarization activated cyclic nucleotide gated potassium channel 4): score 0.44; ORPHANET; 0 papers
- POMC (proopiomelanocortin): score 0.31; CTD; 1 papers
- CACNA1D (calcium voltage-gated channel subunit alpha1 D): score 0.30; CTD; 1 papers
- KCNJ5 (potassium inwardly rectifying channel subfamily J member 5): score 0.30; CTD; 1 papers
